# NPR1 (natriuretic peptide receptor 1)

Organism: Homo sapiens
Source: KEA3, Cheng.PPI library
Content: binding partners compiled by Cheng and colleagues

Interacting proteins (7):
ATF7IP NPPA SMURF1 NCSTN PRKG1 NPPB PSEN1
